Transcription factor: SRCAP (Snf2 related CREBBP activator protein)
Species: Homo sapiens
Database: TFLink, small-scale evidence

Targets (3):
- KLK3 (kallikrein related peptidase 3): inferred by curator [TRRUST]; PMID 29087512, 20432434
- KLKB1 (kallikrein B1): inferred by curator [TRRUST]; PMID 29087512, 20432434
- PCK2 (phosphoenolpyruvate carboxykinase 2, mitochondrial): inferred by curator [TRRUST]; PMID 29087512, 11522779
